PMC4351165-NIHMS624934-supplement-3.xlsx-168 Genes Down In High DNMT3B-Table S1b One Hundred Sixty-Eight Downregulated Genes In High DNMT3B Expressers Each Test Is At P 0 001 And FDR 0 01
Homo sapiens, Enrichr library Rummagene signatures

Study: PMC4351165
Set type: gene sets mined from supplementary tables of open-access papers
Resource: https://rummagene.com/

Labelled down (171):
ACSL1, ADAM9, ADAP2, AGFG1, AQP9, ASAP1, ASGR2, ATOSB, ATP6V0D1, B4GALT1, BAG3, BCL6, BMAL1, BTG1, C5AR1, CCR1, CD14, CD1D, CD55, CD86, CD93, CDKN1A, CEBPB, CEBPD, CKAP4,
CLEC7A, CNIH4, CORO1C, CPEB4, CPM, CR1, CR1L, CRISPLD2, CSGALNACT2, CTSH, CTSL, CTSV, CXCL16, CYBB, CYP1B1, CYRIA, CYSTM1, CYTH1, DEGS1, DNAJC5, EPB41L3, EZR, FAM107B, FAM20C, FBP1,
FCGR2A, FCGRT, FOSL2, FPR1, FXYD6, FXYD6P3, GDPD5, GPR137B, GPR84, HECA, HERPUD1, HMOX1, IFNGR1, IFNGR2, IGF2R, IL10RA, IL17RA, IL4R, IQSEC1, IRS2, JAZF1, KCTD7, KDM7A, LAPTM5, LGALS3,
LILRA1, LILRA2, LILRA3, LILRA4, LILRA5, LILRA6, LILRB1, LILRB2, LILRB5, LONRF3, MAFB, MALT1, MAP2K1, MAP3K3, MAP4K4, MAPK7, MARCKS, MARCO, MCUB, MTF1, MTMR14, NACC2, NINJ1, NPL, NTAN1,
OGFRL1, OSBPL11, OTUD1, PDK4, PI4K2A, PICALM, PIK3R5, PLAAT3, PLEKHO2, PMM1, POR, PPFIBP2, PRNP, PSAP, PTPRE, RASSF2, RASSF5, RBM47, RHOU, RIN2, RIPOR1, RXRA, S100A10, S100A11, SDC2,
SDC4, SECTM1, SERPINB2, SERPINB8, SGK1, SGSH, SHTN1, SIRPA, SLA, SLC11A1, SLC15A3, SLC22A4, SLC26A11, SLC38A12, SLC43A2, SLC7A7, SMPDL3A, SNN, SNX18, SOAT1, SRA1, SRGAP2, ST3GAL5, STX11, TADA2B,
TFEB, THBD, THEMIS2, TICAM2, TLR4, TLR8, TMCC3, TNFRSF1B, TOM1, TSPAN14, TUBA4A, TYMP, UPP1, USP3, VDR, WDFY1, WIPI1, ZCCHC24, ZDHHC7, ZNF318, ZNF385A
